microRNA set: carotenoid dioxygenase activity (GO:0010436)
Species: Mus musculus
Database: miEAA, GO Annotations indirect mature

microRNAs (5):
mmu-miR-204-5p mmu-miR-211-5p mmu-miR-343 mmu-miR-3473c mmu-miR-712-5p
